L-pipecolate oxidase activity
Mus musculus, Gene Ontology annotations

Catalysis of the reaction: L-pipecolate + O2 = 2,3,4,5-tetrahydropyridine-2-carboxylate + H2O2 + H+. Delta1-piperideine-6-carboxylate is also known as 2,3,4,5-tetrahydropyridine-2-carboxylate.

Identifier: GO:0050031
Parent terms: is a oxidoreductase activity, acting on the CH-NH group of donors, oxygen as acceptor
Aspect: molecular function
Evidence codes: IBA biological aspect of ancestor; IDA direct assay; IEA electronic annotation; ISO sequence orthology; ISS sequence or structural similarity

Genes annotated directly (1):
- Pipox (pipecolic acid oxidase): enables, IDA PMID:25214427; IDA (part of L-lysine catabolic process; occurs in brain; occurs in peroxisomal matrix) PMID:25214427; IDA (part of amino acid catabolic process; occurs in brain; occurs in peroxisomal matrix) PMID:25214427; IEA; 3 more
